Set: STAU2
Species: Homo sapiens
Database: Harmonizome dataset Pathway Commons Protein-Protein Interactions
Description: staufen double-stranded RNA binding protein 2. Staufen homolog 2 is a member of the family of double-stranded RNA (dsRNA)-binding proteins involved in the transport and/or localization of mRNAs to different subcellular compartments and/or organelles. These proteins are characterized by the presence of multiple dsRNA-binding domains which are required to bind RNAs having double-stranded secondary structures. Staufen homolog 2 shares 48.5% and 59.9% similarity with drosophila and human staufen, respectively. The exact function of Staufen homolog 2 is not known, but since it contains 3 copies of conserved dsRNA binding domain, it could be involved in double-stranded RNA binding events. Several transcript variants encoding different isoforms have been found for this gene. [provided by RefSeq, Aug 2009] (NCBI Entrez Gene Database, 27067)
Link: http://www.ncbi.nlm.nih.gov/gene/27067
Set type: interacting protein
Association: protein-protein associations from low-throughput or high-throughput protein-protein interaction data
Measurement: association by data aggregation

Genes (48):
- ADAR (adenosine deaminase RNA specific)
- AGO2 (argonaute RISC catalytic component 2)
- BMI1 (BMI1 proto-oncogene, polycomb ring finger)
- CCDC124 (coiled-coil domain containing 124)
- CCNA2 (cyclin A2)
- CDK3 (cyclin dependent kinase 3)
- CDKN2AIP (CDKN2A interacting protein)
- CEP126 (centrosomal protein 126)
- COPS5 (COP9 signalosome subunit 5)
- DHX30 (DExH-box helicase 30)
- DHX58 (DExH-box helicase 58)
- DHX9 (DExH-box helicase 9)
- DICER1 (dicer 1, ribonuclease III)
- EBNA1BP2 (EBNA1 binding protein 2)
- EDC4 (enhancer of mRNA decapping 4)
- EIF2AK2 (eukaryotic translation initiation factor 2 alpha kinase 2)
- EIF6 (eukaryotic translation initiation factor 6)
- ELAVL1 (ELAV like RNA binding protein 1)
- FARSA (phenylalanyl-tRNA synthetase subunit alpha)
- FARSB (phenylalanyl-tRNA synthetase subunit beta)
- FTSJ3 (FtsJ RNA 2'-O-methyltransferase 3)
- GNL3 (G protein nucleolar 3)
- GTPBP4 (GTP binding protein 4)
- H1-2 (H1.2 linker histone, cluster member)
- HNF4A (hepatocyte nuclear factor 4 alpha)
- HNRNPC (heterogeneous nuclear ribonucleoprotein C)
- HNRNPCL1 (heterogeneous nuclear ribonucleoprotein C like 1)
- IFRD1 (interferon related developmental regulator 1)
- KCTD17 (potassium channel tetramerization domain containing 17)
- LYAR (Ly1 antibody reactive)
- MOV10 (Mov10 RNA helicase)
- NKRF (NFKB repressing factor)
- NOC3L (NOC3 like DNA replication regulator)
- NOP2 (NOP2 nucleolar protein)
- NOP53 (NOP53 ribosome biogenesis factor)
- PABPC4 (poly(A) binding protein cytoplasmic 4)
- PPP1CC (protein phosphatase 1 catalytic subunit gamma)
- PRKRA (protein activator of interferon induced protein kinase EIF2AK2)
- PURA (purine rich element binding protein A)
- SSB (small RNA binding exonuclease protection factor La)
- STAU1 (staufen double-stranded RNA binding protein 1)
- TARBP2 (TARBP2 subunit of RISC loading complex)
- TOLLIP (toll interacting protein)
- TOP1 (DNA topoisomerase I)
- UBC (ubiquitin C)
- UPF1 (UPF1 RNA helicase and ATPase)
- XRN2 (5'-3' exoribonuclease 2)
- ZNF346 (zinc finger protein 346)
